Transcription factor: AZF1 (Azf1p)
Species: Saccharomyces cerevisiae
Database: TFLink, small-scale evidence

Targets (5):
- CLN2 (cyclin CLN2): northern blot [Yeastract]; PMID 11839825, 24170807
- CLN3 (cyclin CLN3): chromatin immunoprecipitation assay,northern blot [Yeastract]; PMID 11839825, 24170807, 23589851
- FLO11 (Flo11p): Identification by mass spectrometry [Yeastract]; PMID 23388641, 24170807
- MCH5 (riboflavin transporter): array technology/partial DNA sequence identification by hybridization,reverse transcription pcr [Yeastract]; PMID 24170807, 16467472, 27693355
- MDH2 (malate dehydrogenase MDH2): array technology/partial DNA sequence identification by hybridization,reverse transcription pcr [Yeastract]; PMID 24170807, 16467472, 27693355
